Organism: Sus scrofa
Source: Gene Ontology annotations
Aspect: biological process
Evidence codes: IEA electronic annotation

Genes annotated directly: involved in, IEA (4):
VCL TNF TNFRSF1A ZDHHC21

Further genes annotated to more specific terms (7):
ADD1 F11R IL4 PROC S1PR2 S1PR3 VEGFA

GO term: regulation of establishment of endothelial barrier
Any process that modulates the frequency, rate or extent of establishment of endothelial barrier.
Identifier: GO:1903140
Parent terms: is a regulation of endothelial cell development
Regulates: regulates establishment of endothelial barrier
Child terms with annotated genes: negative regulation of establishment of endothelial barrier (2); positive regulation of establishment of endothelial barrier (5)
